Organism: Homo sapiens
Source: MSigDB 2026.2.Hs, GO biological process

Members (7):
- LRPAP1 (LDL receptor related protein associated protein 1)
- IL4 (interleukin 4)
- TREM2 (triggering receptor expressed on myeloid cells 2)
- ROCK1 (Rho associated coiled-coil containing protein kinase 1)
- ABCA7 (ATP binding cassette subfamily A member 7)
- LRP1 (LDL receptor related protein 1)
- APOE (apolipoprotein E)

Gene set: GOBP_POSITIVE_REGULATION_OF_AMYLOID_BETA_CLEARANCE
positive regulation of amyloid-beta clearance
Exact source: GO:1900223
